# non-canonical Wnt signaling pathway

Organism: Danio rerio
Source: Gene Ontology annotations
Aspect: biological process
Evidence codes: IBA biological aspect of ancestor; IGI genetic interaction; IMP mutant phenotype

A type of Wnt signaling pathway in which Wnt binding to its receptor on the surface of a target cell results in the by propagation of the molecular signals via effectors other than beta-catenin.

Genes annotated directly (7):
- dlx5a (distal-less homeobox 5a): acts upstream of or within, IMP PMID:37759750
- wnt11f2 (wnt 11, family member 2): acts upstream of or within, IMP PMID:15996547
- fzd9a (frizzled class receptor 9a): involved in, IBA
- dlx6a (distal-less homeobox 6a): acts upstream of or within, IMP PMID:37759750
- fzd4 (frizzled class receptor 4): involved in, IBA
- sfrp2 (secreted frizzled-related protein 2): involved in, IBA
- fzd5 (frizzled class receptor 5): acts upstream of or within, IGI with ZFIN:ZDB-GENO-980202-1037, ZFIN:ZDB-MRPHLNO-060705-6 PMID:15996547 | involved in, IMP PMID:26908622; IBA

Further genes annotated to more specific terms (7):
- adgra3 (adhesion G protein-coupled receptor A3)
- ryk (receptor like tyrosine kinase)
- rock2a (rho-associated, coiled-coil containing protein kinase 2a)
- plcd4a (phospholipase C, delta 4a)
- wnt5b (wingless-type MMTV integration site family, member 5b)
- vangl2 (VANGL planar cell polarity protein 2)
- sec14l8 (SEC14-like lipid binding 8)

Identifier: GO:0035567
Synonyms: beta-catenin-independent Wnt receptor signaling pathway; non-canonical Wnt receptor signaling pathway; non-canonical Wnt receptor signalling pathway; non-canonical Wnt-activated signaling pathway
Parent terms: is a Wnt signaling pathway
Child terms with annotated genes: Wnt signaling pathway, calcium modulating pathway (4); Wnt signaling pathway, planar cell polarity pathway (4)
